# extracellularly ATP-gated monoatomic cation channel activity

Organism: Macaca mulatta
Source: Gene Ontology annotations
Aspect: molecular function
Evidence codes: IBA biological aspect of ancestor; IEA electronic annotation

Enables the transmembrane transfer of a monoatomic cation by a channel that opens when ATP is bound by the channel complex or one of its constituent parts on the extracellular side of the plasma membrane.

Genes annotated directly (3):
- P2RX4 (purinergic receptor P2X 4): enables, IEA; IBA
- P2RX6 (purinergic receptor P2X 6): enables, IEA; IBA
- P2RX7 (purinergic receptor P2X 7): enables, IEA; IBA

Genes annotated directly: enables, IBA; IEA (4):
P2RX1, P2RX2, P2RX3, P2RX5

Identifier: GO:0004931
Parent terms: is a excitatory extracellular ligand-gated monoatomic ion channel activity; is a ATP-gated ion channel activity; is a ligand-gated monoatomic cation channel activity
